Organism: Mus musculus
Source: Enrichr library MGI Mammalian Phenotype Level 4 2024
Set type: genes associated with a phenotype
Resource: http://www.informatics.jax.org/

Genes (49):
- Crim1 (cysteine rich transmembrane BMP regulator 1)
- Epas1 (endothelial PAS domain protein 1)
- Nags (N-acetylglutamate synthase)
- Apela (apelin receptor early endogenous ligand)
- Gpi1 (glucose-6-phosphate isomerase 1)
- Peli1 (pellino 1)
- Rock1 (Rho-associated coiled-coil containing protein kinase 1)
- Mboat7 (membrane bound O-acyltransferase domain containing 7)
- Padi4 (peptidyl arginine deiminase, type IV)
- Kat14 (lysine acetyltransferase 14)
- Qdpr (quinoid dihydropteridine reductase)
- Adam17 (a disintegrin and metallopeptidase domain 17)
- Prmt3 (protein arginine N-methyltransferase 3)
- Shank3 (SH3 and multiple ankyrin repeat domains 3)
- Hand1 (heart and neural crest derivatives expressed 1)
- F2 (coagulation factor II)
- Slc6a3 (solute carrier family 6 (neurotransmitter transporter, dopamine), member 3)
- Pde4dip (phosphodiesterase 4D interacting protein (myomegalin))
- Pip5k1a (phosphatidylinositol-4-phosphate 5-kinase, type 1 alpha)
- Npc1 (NPC intracellular cholesterol transporter 1)
- Kit (Kit proto-oncogene receptor tyrosine kinase)
- Lrrc4b (leucine rich repeat containing 4B)
- Myc (Myc proto-oncogene, bHLH transcription factor)
- H3-3A
- Gcm2 (glial cells missing homolog 2)
- Trp53 (transformation related protein 53)
- Lman1 (lectin, mannose-binding, 1)
- Abcb6 (ATP-binding cassette, sub-family B member 6)
- Akap9 (A kinase anchor protein 9)
- Atm (ataxia telangiectasia mutated)
- Tent5a (terminal nucleotidyltransferase 5A)
- Cftr (CF transmembrane conductance regulator)
- Sod1 (superoxide dismutase 1, soluble)
- Slc6a5 (solute carrier family 6 (neurotransmitter transporter, glycine), member 5)
- Grhl2 (grainyhead like transcription factor 2)
- Tbc1d4 (TBC1 domain family, member 4)
- Jag1 (jagged 1)
- Dnd1 (DND microRNA-mediated repression inhibitor 1)
- Mns1 (meiosis-specific nuclear structural protein 1)
- Nsun2 (NOL1/NOP2/Sun domain family member 2)
- Sgta (small glutamine-rich tetratricopeptide repeat (TPR)-containing, alpha)
- Arid3a (AT-rich interaction domain 3A)
- Plvap (plasmalemma vesicle associated protein)
- Gnao1 (guanine nucleotide binding protein, alpha O)
- Derl2 (Der1-like domain family, member 2)
- Rock2 (Rho-associated coiled-coil containing protein kinase 2)
- Dzip1l (DAZ interacting protein 1-like)
- Ift80 (intraflagellar transport 80)
- Rab7 (RAB7, member RAS oncogene family)

Gene list: Lethality, Incomplete Penetrance MP:0010831
